Gene set: NRD complex (Nucleosome remodeling and deacetylation complex)
Species: Homo sapiens
Database: Harmonizome dataset CORUM Protein Complexes
Link: http://mips.helmholtz-muenchen.de/genre/proj/corum/complexdetails.html?id=614
Set type: protein complex
Association: protein-protein complex associations from curated complexes
Measurement: association by literature curation

Genes (7):
- HDAC1 (histone deacetylase 1)
- MTA1 (metastasis associated 1)
- RBBP4 (RB binding protein 4, chromatin remodeling factor)
- KDM1A (lysine demethylase 1A)
- CHD4 (chromodomain helicase DNA binding protein 4)
- HDAC2 (histone deacetylase 2)
- CHD3 (chromodomain helicase DNA binding protein 3)
